mitochondrial crista (GO:0030061)
Mus musculus, miEAA, GO Annotations indirect mature

microRNAs (49):
- mmu-let-7d-5p
- mmu-miR-10a-5p
- mmu-miR-10b-5p
- mmu-miR-1187
- mmu-miR-1192
- mmu-miR-1195
- mmu-miR-1199-5p
- mmu-miR-124-3p
- mmu-miR-155-5p
- mmu-miR-15a-5p
- mmu-miR-16-5p
- mmu-miR-181a-5p
- mmu-miR-1904
- mmu-miR-1906
- mmu-miR-195a-5p
- mmu-miR-19b-3p
- mmu-miR-1a-3p
- mmu-miR-204-5p
- mmu-miR-206-3p
- mmu-miR-210-3p
- mmu-miR-301b-3p
- mmu-miR-3067-5p
- mmu-miR-3089-5p
- mmu-miR-3098-3p
- mmu-miR-30a-5p
- mmu-miR-30d-5p
- mmu-miR-3105-3p
- mmu-miR-339-5p
- mmu-miR-340-5p
- mmu-miR-34a-5p
- mmu-miR-34b-5p
- mmu-miR-381-3p
- mmu-miR-429-3p
- mmu-miR-449a-5p
- mmu-miR-452-5p
- mmu-miR-466a-5p
- mmu-miR-466d-5p
- mmu-miR-466e-5p
- mmu-miR-466i-5p
- mmu-miR-466k
- mmu-miR-466l-5p
- mmu-miR-466p-5p
- mmu-miR-495-3p
- mmu-miR-497a-5p
- mmu-miR-503-5p
- mmu-miR-5101
- mmu-miR-665-3p
- mmu-miR-706
- mmu-miR-804
